GO term: trans-synaptic signaling by neuropeptide, modulating synaptic transmission
Species: Canis lupus familiaris
Database: Gene Ontology annotations
Description: Cell-cell signaling between presynapse and postsynapse, via the vesicular release and reception of neuropeptide molecules, that modulates the synaptic transmission properties of the synapse.
Identifier: GO:0099551
Parent terms: is a trans-synaptic signaling by neuropeptide; is a trans-synaptic signaling, modulating synaptic transmission
Aspect: biological process
Evidence codes: IEA electronic annotation

Genes annotated directly (1):
- NTRK2 (neurotrophic receptor tyrosine kinase 2): involved in, IEA
